Cell type: Astrocyte, Heart
Species: Mus musculus
Database: CellMarker 2.0
Cell Ontology: CL:0000127
Papers: Identification of astroglia-like cardiac nexus glia that are critical regulators of cardiac development and function. PLoS biology 2021 (PMID 34793438)
Tissue: Heart
Condition: normal

Marker genes (3):
- Gfap (glial fibrillary acidic protein): experiment (PMID 34793438)
- Glul (glutamate-ammonia ligase): experiment (PMID 34793438)
- Slc1a3 (solute carrier family 1 (glial high affinity glutamate transporter), member 3): experiment (PMID 34793438)
